Curated Gene Ontology annotations of one organism
Evidence codes: EXP inferred from experiment; ISS sequence or structural similarity

extracellular region (cellular component, GO:0005576)
- P19003 (Cytotoxin homolog S3C2): located in, EXP PMID:3356299
- P19004 (Cytotoxin homolog S4C8): located in, EXP PMID:3356299
- P25670 (Long neurotoxin 1): located in, EXP PMID:3342927

mitochondrial inner membrane (cellular component, GO:0005743)
- MT-CYB (Cytochrome b): located in, ISS

Organism: Aspidelaps scutatus
